# ribosomal large subunit biogenesis (GO:0042273)

Organism: Caenorhabditis elegans
Source: WormEnrichr library GO Biological Process 2018
Set type: genes annotated to a Gene Ontology biological process

Genes (46):
F44G4.1 rpl-23A.2 rplp-0 rpl-5 gldi-11 F10E7.5 wdr-37 C18A3.3 Y48A6B.3 rpl-14 W09C5.1 pro-1 C16A3.6 pro-2 rsl-24D1 rpl-35A nol-16 F53E10.6 mrpl-1 rpl-11.1 rrsr-1 snu-13 znf-622 mrpl-11 mrpl-20
rpl-24 rpl-12 eif-6 F55F10.1 gldi-1 wdr-12 rpl-23A.1 nol-53 C43E11.9 rpl-10L rpl-11.2 Y54E10A.10 rpl-10a sel-10 lpd-6 rpl-26 rpl-6 rpl-7A nsun-1 K12H4.3 rpl-3
